Organism: Schizosaccharomyces pombe
Source: PomBase single-locus phenotype annotations

Genes whose perturbation gives this phenotype (3):
- rng3 (UCS-domain protein Rng3): rng3::ura4+ (disruption, Not assayed or wild type, microscopy) PMID:10852821; rng3-A3 (amino_acid_mutation, Not assayed or wild type, microscopy) PMID:10852821
- clp1 (Cdc14 family protein phosphatase Clp1): clp1delta (deletion, microscopy) PMID:15537703
- lsk1 (P-TEFb-associated cyclin-dependent protein kinase Lsk1): lsk1delta (deletion, microscopy) PMID:15537703

Further genes annotated to more specific terms (35):
- rlc1 (myosin II regulatory light chain Rlc1)
- fim1 (fimbrin)
- nod1 (protein Nod1)
- acp2 (F-actin-capping protein beta subunit acp2)
- cdc3 (profilin)
- plo1 (Polo kinase Plo1)
- cdc15 (F-BAR domain protein Cdc15)
- imp2 (F-BAR domain protein Imp2)
- bgs4 (cell wall and secondary septum 1,6 branched 1,3-beta-glucan synthase catalytic subunit Bgs4)
- pom1 (DYRK family cell polarity protein kinase Pom1)
- cdr2 (serine/threonine protein kinase Cdr2)
- cdc12 (cytokinetic formin Cdc12)
- rng2 (IQ motif containing GTPase activating protein)
- nda3 (beta-1 tubulin)
- pxl1 (paxillin-like protein Pxl1)
- act1 (actin)
- sbg1 (actinomyosin ring linker protein Sbg1)
- mid1 (anillin-related medial ring protein Mid1)
- blt1 (ubiquitin domain-like protein Blt1)
- bgs1 (primary septum and spore wall linear 1,3-beta-glucan synthase catalytic subunit Bgs1)
- pck1 (protein kinase C (PKC)-like Pck1)
- chs2 (chitin synthase-like protein 2)
- mto1 (gamma tubulin complex linker Mto1)
- pik3 (phosphatidylinositol 3-kinase Pik3)
- avt3 (vacuolar amino acid transmembrane transporter Avt3)
- adf1 (cofilin)
- naa25 (NatB N-acetyltransferase complex regulatory subunit Naa25)
- chr4 (SEL1/TPR repeat protein1, 3-beta-glucan synthase regulatory factor Chf3/Chr4)
- gef2 (RhoGEF Gef2)
- myp2 (Myo3-like myosin II heavy chain myp2)
- ppb1 (calcium-dependent serine/threonine protein phosphatase calcineurin catalytic subunit Ppb1)
- myo2 (myosin II heavy chain myo2)
- fab1 (1-phosphatidylinositol-3-phosphate 5-kinase Fab1)
- ain1 (alpha-actinin)
- cdc8 (tropomyosin)

Phenotype: abnormal actomyosin contractile ring
A physical cellular phenotype observed in the vegetative growth phase of the life cycle in which the position, composition or morphology of the actomyosin contractile ring is abnormal.
Identifier: FYPO:0004736
Synonyms: abnormal actomyosin contractile ring during vegetative growth; abnormal contractile ring; abnormal cytokinetic contractile ring; abnormal mitotic contractile ring
Parent terms: is a abnormal actin cytoskeleton during vegetative growth
Child terms with annotated genes: mislocalized actomyosin contractile ring (23); abnormal actomyosin contractile ring morphology (18); decreased F-actin level in actomyosin contractile ring during early mitosis (1); decreased protein level in actomyosin contractile ring during mitotic interphase (1); decreased actomyosin contractile ring actin filament length (1); increased actomyosin contractile ring recoil distance after ring ablation (1); increased actomyosin contractile ring recoil time after ring ablation (1)
